# PMC8141444-jitc-2020-001335supp007.xlsx-Blatt 1 - Combi Overlap across-Up By UNC-0638 EPZ011989

Organism: Homo sapiens
Source: Enrichr library Rummagene signatures
Set type: gene sets mined from supplementary tables of open-access papers
Resource: https://rummagene.com/

Labelled up (521):
AASS, ABAT, ACP2, ACTR10, ADD1, ADRA2A, ALCAM, ALK, ANKRD13A, APBA1, ARF5, ARFGAP1, ARHGAP29, ARHGEF28, ARID1B, ARL15, ARL2BP, ARMCX3, ARMCX6, ARNT2, ASTN1, ATCAY, ATOH8, ATP1A3, ATP2B1,
ATP5F1D, ATP6V0B, ATP6V0E2, ATP6V1G1, ATP8A2, AUTS2, B2M, BACH2, BAIAP2, BAZ2B, BCAN, BCAP29, BEX1, BEX2, BMAL1, BMF, BRD2, BSDC1, BTBD10, BTG2, CACFD1, CACNG7, CAMK2N1, CASD1, CC2D2A,
CCDC93, CCNG2, CCNJL, CD33, CD47, CD59, CD63, CDK5R2, CELF2, CELF3, CELF4, CFAP95, CHCHD7, CHD4, CHMP2B, CHODL, CHPF, CHRNB2, CHST8, CIAPIN1, CIRBP, CLIP3, CMTM6, CMTR2, COPG1,
CPE, CPLX1, CPS1, CREB5, CRIPT, CRLF1, CSNK1D, CST3, CTNNA2, CTTNBP2NL, CUL4B, CUX2, CYFIP2, CYP20A1, CYP51A1, CYTH2, DAAM1, DAB2IP, DAPK3, DCAF5, DCAF8, DCHS1, DCLK3, DCX, DDX17,
DDX5, DELE1, DHCR7, DIRAS1, DLX2, DNAJC5, DNMT3A, DQX1, DTX3L, DUSP22, DUSP4, DVL3, DYNLL2, DYRK1B, EBF4, EGFLAM, EID1, EIF4G2, ELAVL2, ELFN1, ELMO2, EML1, ENTPD4, EPC1, EPC2,
ERG28, ESRRG, ETV6, FAAP20, FABP3, FADS2, FAIM2, FAM110B, FAM171A2, FAM217B, FAM222B, FAM229B, FAM78B, FAM89B, FASTK, FBXW5, FDFT1, FILIP1, FILIP1L, FMN1, FNDC5, FNIP2, FOXC1, GAP43, GCHFR,
GDAP1, GDF11, GFRA2, GNA11, GNB5, GNG2, GORAB, GPC1, GRIK2, GRINA, GRN, GSE1, GSK3B, GSTZ1, HES1, HEXIM1, HGSNAT, HNRNPA0, HOXA11, HOXC13, HOXD10, HS3ST5, HSBP1, HSDL1, ICA1,
ID1, ID2, ID3, IFT27, IFT57, IGFBP5, IGSF8, IGSF9, INA, ING3, INSR, IRGQ, IRX3, ITGA3, IVD, JAKMIP2, JARID2, JUND, JUP, KALRN, KANSL3, KAZN, KCNH7, KCNK3, KCNMA1,
KDM5B, KIF26B, KIF3C, KISS1R, KLC1, KLHDC8B, KLHL9, KMT5B, KRCC1, LAPTM4A, LARGE1, LCOR, LDB1, LEMD3, LEPROT, LIMCH1, LIX1, LONRF2, LOXL1, LPGAT1, LRFN4, LRP12, LRRN2, LSM7, LTBP3,
LUC7L, MAB21L2, MACO1, MAD2L2, MAF, MAFB, MAGED2, MAN1A2, MAP4K4, MAPK10, MAPK8IP2, MAPRE2, MAPRE3, MARCHF9, MARK2, MCF2L, MCL1, MECOM, MFAP2, MGAT4A, MGRN1, MGST3, MICAL2, MIDN, MMADHC,
MNDA, MOSMO, MOXD1, MRFAP1, MRFAP1L1, MSI2, MSX1, MSX2, MT-CO1, MVD, MXD4, MYADM, MYO5A, MYO6, NAB1, NACAD, NAGK, NAP1L5, NCALD, NCAM1, NCOA1, NCOA5, NDFIP2, NDRG2, NDUFA8,
NDUFA9, NEFM, NEO1, NFATC4, NFKBIA, NKX3-2, NLGN4X, NLGN4Y, NOL4L, NOVA1, NPAS3, NPDC1, NR2F1, NR2F2, NRBP1, NRN1, NRSN2, NRXN1, NSDHL, NSG1, NSG2, NT5C2, NT5E, NTRK1, OGDH,
OSBP, OSBPL10, OSTM1, PABIR1, PACS2, PAK3, PARVA, PCDH9, PCNX2, PCSK1N, PCSK2, PFKFB2, PHACTR2, PHF2, PHF20L1, PIGM, PIK3R1, PIK3R3, PIP5K1C, PKIB, PLAG1, PLAGL1, PLCB4, PLEKHO1, PLXNA2,
PNRC1, POGLUT1, POU4F1, PPIC, PPM1F, PPP1R12A, PPP2R2B, PPP3CA, PRICKLE1, PRKAR1A, PRMT6, PRPF6, PTEN, PTMS, PTPN1, PTPN3, PTPRO, PTRHD1, PTTG1IP, PYGO2, PYHIN1, QPRT, R3HDM4, RAB11B, RAB14,
RAB18, RAB30, RADX, RAI14, RALB, RARA, RB1CC1, RBMS1, REC8, RFX5, RGL1, RHOB, RHOBTB3, RHOC, RIPK1, ROBO1, RRAGA, RRAGC, RSPO4, RTL5, RTL8A, RTL8B, RTL8C, RTN2, RUNDC3A,
RYR2, SAT2, SC5D, SCAMP5, SCG3, SCN3B, SEC62, SEL1L3, SELENOW, SEMA6A, SEPTIN3, SERINC1, SERINC2, SERINC3, SERTAD4, SGSM3, SGTA, SHC2, SHROOM3, SIGLEC6, SIX1, SLC22A17, SLC2A6, SLC4A8, SLC6A17,
SLIT1, SMAD5, SMIM14, SNAP25, SNX14, SNX18, SOBP, SOX12, SOX4, SPATA20, SPIN1, SPOCK3, SPOP, SREBF2, SREK1, SRGAP1, SRRM4, SRSF5, SRSF8, SSR2, SSTR2, ST18, STARD4, STAT1, STMN2,
STMN3, STOX2, STRA6, STRIP1, STX1A, STX3, STXBP5, SUCO, SUSD5, SVIP, SVOP, SYBU, SYP, SYT11, SYT14, SYT17, SYT4, TBC1D10B, TBC1D30, TBX2, TCAF1, TCEAL8, TCEAL9, TECPR2, TFAP2A,
TGFBR1, THSD7A, TIA1, TIMP2, TM7SF2, TMCC2, TMEM108, TMEM150A, TMEM59L, TMEM98, TMEM9B, TMOD2, TMPRSS15, TMSB10, TMTC1, TMX2, TMX4, TNIK, TNRC18, TNRC6C, TP53INP1, TP53INP2, TPCN2, TRIB2, TRIM13,
TRIM24, TRIM44, TRNP1, TRO, TSC22D1, TSHZ2, TSHZ3, TSPAN3, TSPYL1, TSPYL4, TSPYL6, TSSC4, TST, TUBB2B, TUG1, TUSC3, UAP1L1, UBC, UBE2H, UBE2Q1, UBTF, UFC1, ULK3, UNC79, USP11,
USP22, VAMP2, VEZT, VGF, VPS28, WDR13, WDR86, WSB1, XPA, YBX3, YWHAH, ZFAND5, ZFHX4, ZFTA, ZIC2, ZMYND11, ZNF428, ZNF462, ZNF467, ZNF503, ZNF827

Study: PMC8141444
